mmu-miR-27b-5p
Mus musculus, DIANA-TarBase v9

Targets supported by HITS-CLIP (167):
Actr2, Ankrd12, Ap2b1, Arhgap18, Arhgap5, Ash1l, Asxl2, Atp11c, Atp13a2, Atp2b1, Atp6v0a1, Baz1b, Bet1, Birc6, Bmpr2, Brd4, Btaf1, Btk, C87436, Ca5b, Cacul1, Carmil1, Cc2d1b, Chd8, Chsy1,
Ckb, Cltc, Cops5, Coro1c, Cpeb4, Crebrf, Crk, Cxcr4, Daam1, Dicer1, Dnaaf9, Dpy19l4, Dync1h1, Eea1, Eef2, Ehmt1, Eif4a1, Epb41l2, Fam53c, Fem1c, Fgd6, Flii, Flot2, Fnbp1, Fos,
Fth1, Gapvd1, Gtf2e2, H2-M3, Hapstr1, Herc2, Hira, Hlx, Hmgxb3, Hook3, Huwe1, Itga4, Itpripl2, Kif3b, Kmt2d, Kmt5b, Lhfpl2, Lin52, Lmbr1l, Lrpap1, Macf1, Map3k20, Mapk1, Maz, Mcm6,
Med13, Med13l, Mef2a, Mex3c, Mgat1, Mib1, Mitf, Mllt10, Mtpn, Myh9, Myo9b, Nbeal1, Nfat5, Nsd3, Ogt, Pals1, Parg, Pgrmc2, Phka2, Pi4ka, Pi4kb, Pik3c2a, Pmp22, Pprc1, Prr3,
Ptbp3, Pten, Rassf4, Rere, Rheb, Rlim, Rnf128, Rnf213, Rnf41, Rock2, Rps9, Rptor, Rreb1, Rsf1, Rtf1, Rtn4, Samd4b, Setd1a, Setd3, Sf1, Sfpq, Sgk1, Siglec1, Slc20a1, Slc30a7,
Slc37a2, Slc4a7, Slc5a3, Slc9a1, Smarcc1, Smg1, Smg7, Smox, Socs5, Sppl2a, Srgap2, St18, Stx2, Syncrip, Tab2, Tbc1d2b, Tmed7, Tmem59, Tmpo, Tnf, Tnks, Topors, Tor1aip2, Triobp, Trpm7,
Txnl1, Uba1, Ubash3b, Ucp2, Usp15, Usp33, Vkorc1l1, Vps54, Yme1l1, Ythdc1, Zdhhc12, Zfc3h1, Zfhx3, Zfp36l1, Zfp36l2, Zfp384, Zfp638
